# fibrillar center (GO:0001650)

Organism: Mus musculus
Source: miEAA, GO Annotations indirect mature

microRNAs (236):
mmu-miR-1199-5p, mmu-miR-129-5p, mmu-miR-690, mmu-miR-758-3p, mmu-miR-696, mmu-miR-501-5p, mmu-miR-149-5p, mmu-miR-342-3p, mmu-miR-298-5p, mmu-miR-5127, mmu-miR-290a-5p, mmu-miR-16-5p, mmu-miR-34c-5p, mmu-miR-376c-3p, mmu-miR-210-3p, mmu-miR-876-5p, mmu-miR-3470a, mmu-miR-759, mmu-miR-3058-5p, mmu-miR-497a-5p, mmu-miR-1928, mmu-miR-449b, mmu-miR-450b-3p, mmu-miR-547-3p, mmu-miR-223-3p,
mmu-miR-709, mmu-miR-200a-3p, mmu-miR-3112-5p, mmu-miR-129-1-3p, mmu-miR-717, mmu-miR-10a-5p, mmu-miR-181c-5p, mmu-miR-378a-3p, mmu-miR-29b-3p, mmu-miR-34b-5p, mmu-miR-138-5p, mmu-miR-343, mmu-miR-1955-3p, mmu-miR-1933-3p, mmu-miR-142a-3p, mmu-miR-546, mmu-miR-466d-5p, mmu-miR-1187, mmu-miR-3082-5p, mmu-miR-3097-5p, mmu-miR-669d-5p, mmu-miR-129-2-3p, mmu-miR-3060-3p, mmu-miR-181a-5p, mmu-miR-30c-5p,
mmu-miR-33-5p, mmu-miR-5135, mmu-miR-669h-3p, mmu-miR-1946a, mmu-miR-3064-5p, mmu-miR-292a-5p, mmu-miR-3061-3p, mmu-miR-294-3p, mmu-miR-466i-5p, mmu-miR-1930-5p, mmu-miR-466h-5p, mmu-miR-1198-5p, mmu-miR-874-3p, mmu-miR-99a-5p, mmu-miR-3100-5p, mmu-miR-335-3p, mmu-miR-3110-5p, mmu-miR-804, mmu-miR-3087-3p, mmu-miR-139-5p, mmu-miR-124-3p, mmu-miR-145a-5p, mmu-miR-466f-3p, mmu-miR-295-3p, mmu-miR-363-5p,
mmu-miR-484, mmu-miR-409-3p, mmu-miR-466e-5p, mmu-miR-1956, mmu-miR-654-5p, mmu-miR-186-5p, mmu-miR-376b-3p, mmu-miR-3063-3p, mmu-miR-1907, mmu-miR-122-5p, mmu-miR-344g-3p, mmu-miR-3062-5p, mmu-miR-425-5p, mmu-miR-3473c, mmu-miR-694, mmu-miR-410-3p, mmu-miR-669b-5p, mmu-let-7b-5p, mmu-miR-140-5p, mmu-miR-302d-3p, mmu-miR-204-5p, mmu-miR-136-5p, mmu-miR-207, mmu-miR-10b-5p, mmu-miR-1964-5p,
mmu-miR-504-5p, mmu-miR-466j, mmu-miR-30a-5p, mmu-miR-466l-3p, mmu-miR-195a-5p, mmu-miR-1195, mmu-miR-1948-3p, mmu-miR-3076-5p, mmu-miR-329-3p, mmu-miR-668-3p, mmu-miR-466f, mmu-miR-669k-3p, mmu-miR-7b-5p, mmu-miR-3102-3p, mmu-miR-3069-5p, mmu-miR-452-3p, mmu-miR-15b-5p, mmu-miR-434-3p, mmu-miR-5119, mmu-miR-206-3p, mmu-miR-3961, mmu-miR-212-5p, mmu-miR-19b-3p, mmu-miR-511-3p, mmu-miR-3102-5p,
mmu-miR-340-5p, mmu-miR-3089-5p, mmu-miR-9-5p, mmu-miR-384-5p, mmu-miR-3067-5p, mmu-miR-664-3p, mmu-miR-431-5p, mmu-miR-34a-5p, mmu-miR-291a-3p, mmu-miR-205-5p, mmu-miR-466i-3p, mmu-miR-30e-5p, mmu-miR-669m-5p, mmu-miR-539-3p, mmu-miR-3108-5p, mmu-miR-338-3p, mmu-miR-344d-3p, mmu-miR-3097-3p, mmu-miR-5120, mmu-miR-3073a-5p, mmu-miR-466n-5p, mmu-miR-5125, mmu-miR-297c-5p, mmu-miR-1953, mmu-miR-543-3p,
mmu-miR-199a-5p, mmu-miR-302b-3p, mmu-miR-877-3p, mmu-miR-301b-3p, mmu-miR-24-3p, mmu-miR-297a-5p, mmu-miR-324-3p, mmu-miR-362-5p, mmu-miR-331-5p, mmu-miR-5101, mmu-miR-1a-3p, mmu-miR-3964, mmu-miR-590-3p, mmu-miR-450b-5p, mmu-miR-344e-3p, mmu-miR-1192, mmu-miR-712-5p, mmu-miR-3082-3p, mmu-miR-377-3p, mmu-miR-17-5p, mmu-miR-125b-5p, mmu-miR-181b-5p, mmu-miR-743a-3p, mmu-miR-105, mmu-miR-471-3p,
mmu-miR-346-5p, mmu-miR-743b-3p, mmu-miR-544-5p, mmu-miR-21a-5p, mmu-miR-692, mmu-miR-190a-5p, mmu-miR-1912-3p, mmu-miR-449c-5p, mmu-miR-503-5p, mmu-miR-381-3p, mmu-miR-217-5p, mmu-miR-350-3p, mmu-miR-466k, mmu-miR-297b-5p, mmu-miR-132-3p, mmu-miR-495-3p, mmu-miR-5113, mmu-miR-302a-3p, mmu-miR-3091-5p, mmu-miR-5098, mmu-miR-665-3p, mmu-miR-146b-5p, mmu-miR-1981-5p, mmu-miR-221-3p, mmu-miR-362-3p,
mmu-miR-15a-5p, mmu-miR-150-5p, mmu-miR-3085-3p, mmu-miR-222-3p, mmu-miR-881-3p, mmu-miR-876-3p, mmu-miR-193b-3p, mmu-miR-22-3p, mmu-miR-466l-5p, mmu-miR-449a-5p, mmu-miR-30b-5p, mmu-miR-1971, mmu-miR-30d-5p, mmu-miR-509-5p, mmu-miR-3065-5p, mmu-miR-181d-5p, mmu-miR-211-5p, mmu-miR-669f-3p, mmu-miR-691, mmu-miR-669e-5p, mmu-miR-488-3p, mmu-miR-322-5p, mmu-miR-3470b, mmu-miR-541-5p, mmu-miR-466a-5p,
mmu-miR-1191a, mmu-miR-5124a, mmu-miR-706, mmu-miR-466p-5p, mmu-miR-1896, mmu-miR-3572-3p, mmu-miR-143-3p, mmu-miR-1194, mmu-miR-466m-5p, mmu-miR-339-5p, mmu-miR-146a-5p
